Plantar hyperkeratosis
Homo sapiens, DisGeNET, all sources

UMLS: C1856954
Class: Finding

Score 0.1 to 0.3 (11):
COL17A1, ITGB4, KRT6A, LAMA3, LAMB3, LAMC2, PLEC, AAAS, GMPPA, TRAPPC11, USB1
